GO term: positive regulation of DNA repair
Species: Candida dubliniensis CD36
Database: Gene Ontology annotations
Description: Any process that activates or increases the frequency, rate or extent of DNA repair.
Identifier: GO:0045739
Synonyms: up regulation of DNA repair; up-regulation of DNA repair; upregulation of DNA repair
Parent terms: is a regulation of DNA repair; is a positive regulation of response to stimulus; is a positive regulation of DNA metabolic process
Regulates: positively regulates DNA repair
Aspect: biological process
Evidence codes: IEA electronic annotation

Genes annotated directly (2):
- CDC7 (serine/threonine protein kinase): acts upstream of or within, IEA
- DBF4 (protein serine/threonine kinase activating protein): acts upstream of or within, IEA
